Merck LRRK2 inhibitor-2
Homo sapiens, Probes & Drugs

Targets (15):
- CHRM2 (cholinergic receptor muscarinic 2): biochemical pActivity 5.19
- CLK2 (CDC like kinase 2): biochemical pActivity 5.7
- CLK4 (CDC like kinase 4): biochemical pActivity 4.62
- HTR2B (5-hydroxytryptamine receptor 2B): biochemical pActivity 5.92
- LRRK2 (leucine rich repeat kinase 2): inhibitor; biochemical pActivity 8.19; cellular pActivity 8.46
- MAP3K14 (mitogen-activated protein kinase kinase kinase 14): biochemical pActivity 6.61
- MAP3K5 (mitogen-activated protein kinase kinase kinase 5): biochemical pActivity 4.92
- PPARG (peroxisome proliferator activated receptor gamma): biochemical pActivity 5.19
- SLC28A2 (solute carrier family 28 member 2): biochemical pActivity 5.01
- SLC29A1 (solute carrier family 29 member 1 (Augustine blood group)): biochemical pActivity 5.24
- SLC29A2 (solute carrier family 29 member 2): biochemical pActivity 5.24
- SLC29A3 (solute carrier family 29 member 3): biochemical pActivity 5.24
- SLC6A2 (solute carrier family 6 member 2): biochemical pActivity 5.42
- TMEM97 (transmembrane protein 97): biochemical pActivity 5.34
- TTK (TTK protein kinase): biochemical pActivity 6.03
